plasma membrane raft organization
Canis lupus familiaris, Gene Ontology annotations

A process that is carried out at the cellular level which results in the assembly, arrangement of constituent parts, or disassembly of plasma membrane rafts.

Identifier: GO:0044857
Parent terms: is a membrane raft organization; part of plasma membrane organization
Child terms with annotated genes: plasma membrane raft assembly (6)
Aspect: biological process
Evidence codes: IEA electronic annotation; ISS sequence or structural similarity

Genes annotated directly (2):
- CLN3 (CLN3 lysosomal/endosomal transmembrane protein, battenin): involved in, IEA; ISS
- FA2H (fatty acid 2-hydroxylase): involved in, IEA

Further genes annotated to more specific terms (6):
CAV1, ILK, PACSIN2, CAV2, IQGAP1, CAV3
